Organism: Homo sapiens
Source: Harmonizome dataset Reactome Pathways
Set type: pathway
Association: protein-pathway associations from curated pathways
Measurement: association by literature curation

Genes (15):
- AKT1 (AKT serine/threonine kinase 1)
- AKT2 (AKT serine/threonine kinase 2)
- AKT3 (AKT serine/threonine kinase 3)
- YWHAQ (tyrosine 3-monooxygenase/tryptophan 5-monooxygenase activation protein theta)
- YWHAZ (tyrosine 3-monooxygenase/tryptophan 5-monooxygenase activation protein zeta)
- BID (BH3 interacting domain death agonist)
- PPP3CC (protein phosphatase 3 catalytic subunit gamma)
- YWHAE (tyrosine 3-monooxygenase/tryptophan 5-monooxygenase activation protein epsilon)
- YWHAB (tyrosine 3-monooxygenase/tryptophan 5-monooxygenase activation protein beta)
- SFN (stratifin)
- BCL2 (BCL2 apoptosis regulator)
- BAD (BCL2 associated agonist of cell death)
- YWHAH (tyrosine 3-monooxygenase/tryptophan 5-monooxygenase activation protein eta)
- PPP3R1 (protein phosphatase 3 regulatory subunit B, alpha)
- YWHAG (tyrosine 3-monooxygenase/tryptophan 5-monooxygenase activation protein gamma)

Gene set: Activation of BAD and translocation to mitochondria
Link: http://www.reactome.org/PathwayBrowser/#/R-HSA-111447
